Compounds and their targets, DrugCentral
Organism: Hepatitis C virus genotype 5a (isolate SA13) (HCV)

velpatasvir: Genome polyprotein (O91936; inhibitor; mechanism of action; pEC50 10.426; polyprotein)
